# PD226612

Organism: Homo sapiens
Source: Probes & Drugs

Targets (6):
- KMT2A (lysine methyltransferase 2A): biochemical pActivity 4.45
- MAPT (microtubule associated protein tau): biochemical pActivity 4.9
- ALDH1A1 (aldehyde dehydrogenase 1 family member A1): biochemical pActivity 5.3
- NPSR1 (neuropeptide S receptor 1): biochemical pActivity 6.0
- CYP3A4 (cytochrome P450 family 3 subfamily A member 4): biochemical pActivity 4.65
- MEX-5: biochemical pActivity 4.91
